tRNA(Ile)-lysidine synthase activity
Dictyostelium discoideum, Gene Ontology annotations

Catalysis of the reaction: ATP + cytidine(34) in tRNA(Ile2) + L-lysine = AMP + diphosphate + H+ + lysidine(34) in tRNA(Ile2). This modification converts both the codon specificity of tRNA(Ile) from AUG to AUA and its amino acid specificity from methionine to isoleucine.

Identifier: GO:0032267
Synonyms: tRNA(Ile)-2-lysyl-cytidine synthase activity; tRNA(Ile)-lysidine synthetase activity
Parent terms: is a ligase activity, forming carbon-nitrogen bonds; is a catalytic activity, acting on a tRNA
Aspect: molecular function
Evidence codes: IBA biological aspect of ancestor

Genes annotated directly (1):
- DDB_G0293548 (hypothetical protein): enables, IBA
